Organism: Mus musculus
Source: MSigDB 2026.2.Mm, GO biological process

Members (315):
2610042L04Rik, Abi3, Abi3bp, Abl1, Ache, Actr3, Add2, Adgrf1, Adgrl1, Adgrl2, Adgrl3, Adnp, Afdn, Agrn, Akap5, App, Arf6, Arhgap12, Arhgap32, Arhgap33, Arhgap4, Arhgef15, Arhgef9, Asic1, Asic2,
Bdnf, Bhlhb9, Bsn, C1ql2, C1ql3, Cacna1a, Cadm1, Caprin1, Carmil3, Caskin1, Cbln1, Cbln2, Cbln4, Cc2d1a, Ccdc141, Cdh1, Cdh2, Cdh9, Cdk5, Cdkl5, Chd4, Chrnb2, Clstn1, Clstn2, Clstn3,
Cntn5, Cntnap2, Colq, Cpeb3, Cript, Crk, Crkl, Crmp1, Crtac1, Csmd2, Ctnnb1, Cux2, Cyfip2, Dag1, Dbnl, Dclk1, Dcx, Dkk1, Dlg4, Dlg5, Dnm3, Dock1, Dock10, Dock4, Dock7,
Dpysl2, Drd2, Dscam, Dvl1, Eef1a2, Eef2k, Efhc2, Efna5, Efnb1, Efnb2, Efnb3, Egflam, Eif4g1, Elavl2, Elfn1, Elmo1, Epha7, Ephb1, Ephb2, Ephb3, Erbb4, Exoc7, Fam107a, Farp1, Fbxo45,
Fgf13, Fgfr1, Flrt2, Flrt3, Fzd1, Fzd5, Gabra1, Gabra2, Gabra3, Gabra4, Gabra5, Gabra6, Gabrb2, Gabrb3, Gabre, Gabrg1, Gabrg2, Gabrg3, Gap43, Ghrl, Ghsr, Gja10, Gna13, Gnpat, Gpc4,
Gpm6a, Gria1, Grid2, Grin1, Grm6, Gsk3b, Hapln4, Htr4, Icam5, Iglon5, Igsf11, Il1rap, Il1rapl1, Il1rapl2, Iqgap1, Iqsec1, Iqsec2, Kcnj8, Kirrel3, L1cam, Large1, Lats1, Lgi2, Lhfpl4, Lin7a,
Lin7b, Lin7c, Lingo2, Lrfn1, Lrfn3, Lrfn4, Lrfn5, Lrit1, Lrit3, Lrp4, Lrrc4, Lrrc4b, Lrrc4c, Lrrn1, Lrrn3, Lrrtm1, Lrrtm2, Lrrtm3, Lrrtm4, Lrtm1, Lrtm2, Lsamp, Lzts1, Lzts3, Magi2,
Map1b, Mapt, Mark1, Mdga1, Mdga2, Mecp2, Mef2c, Musk, Mycbp2, Myo6, Nae1, Nckipsd, Nectin1, Nectin3, Nedd8, Negr1, Neurl1a, Nlgn1, Nlgn2, Nlgn3, Nlgn4l, Npas4, Nptn, Nptx1, Nptxr,
Nrg1, Nrg2, Nrg3, Nrxn1, Nrxn2, Nrxn3, Ntm, Ntn1, Ntng2, Ntrk3, Numb, Numbl, Ogt, Opcml, Oxt, Oxtr, Palm, Pcdh17, Pcdh7, Pclo, Pdgfb, Pdlim5, Pdzd11, Pik3r1, Plxna1,
Plxna2, Plxna3, Plxna4, Plxnb1, Plxnb2, Plxnb3, Plxnc1, Plxnd1, Podxl, Ppp1r9a, Ppp1r9b, Prickle1, Prickle2, Prkca, Psd, Pten, Ptk2, Ptk2b, Ptpn1, Ptpn13, Ptprd, Ptprs, Pum2, Rab17, Rab29,
Rac1, Rac3, Rap2a, Reln, Rhoa, Rhog, Robo1, Rtn4, Rtn4r, S1pr2, Samd4, Sdc2, Sdcbp, Sdk1, Sdk2, Sema4a, Sema4c, Sema4d, Senp1, Setd5, Shank2, Shank3, Sigmar1, Sipa1l1, Six1,
Six4, Slc12a5, Slc25a46, Slit1, Slit2, Slitrk1, Slitrk2, Slitrk3, Slitrk4, Slitrk5, Slitrk6, Snca, Sptbn2, Srcin1, Srgap1, Srgap2, Srgap3, Srpx2, St8sia2, Stau2, Syndig1, Thbs2, Tlr2, Traf6, Trim47,
Ube2m, Ube2v2, Ube3b, Usp9x, Vldlr, Vps35, Vstm5, Wnt3a, Wnt5a, Wnt7a, Xlr3b, Xlr4b, Zdhhc12, Zdhhc2, Zdhhc8

Gene set: GOBP_SYNAPSE_ASSEMBLY
synapse assembly
Exact source: GO:0007416
